Organism: Homo sapiens
Source: Enrichr library PFOCR Pathways 2023
Set type: genes read from a pathway figure of a published paper
Resource: https://pfocr.wikipathways.org/

Genes (9):
VEGFA SLC2A1 P4HB PGK1 LDHA SLC2A3 EDN1 HMOX1 HIF1A

Gene set: PMC3989738 F6
Study: PMC3989738
